# AUGUGGG

Organism: Rattus norvegicus
Source: miEAA, miRBase Seed family mature

microRNAs (2):
- rno-miR-299a-3p
- rno-miR-299b-3p
